Organism: Homo sapiens
Source: miEAA, miRTarBase mature

microRNAs (4):
hsa-miR-192-5p, hsa-miR-215-5p, hsa-miR-22-3p, hsa-miR-34a-5p

microRNA set: TCF7
